Organism: Homo sapiens
Source: Harmonizome dataset GO Biological Process Annotations 2023
Set type: biological process
Association: gene-biological process associations from curated gene annotations
Measurement: association by literature curation

Genes (65):
SMARCD2, VNN1, ZAP70, TESPA1, IL7, SMARCC1, ADAM8, PNP, HLA-DRA, SOX4, IL4, CD46, IHH, IL23R, AMBRA1, VSIR, ACTL6A, HLA-G, IL36B, ACTB, SMARCE1, KAT5, PBRM1, SOX12, RHOH,
MDK, XBP1, LEF1, PCK1, SOCS1, GLI2, PHF10, SMARCA4, LILRB2, TNFSF4, GATA3, SMARCC2, DUSP10, SMARCB1, NCKAP1L, SMARCD1, ZBTB1, SART1, NKAP, CR1, IL12RB1, HLA-DRB1, FOXP3, ARID1B, TNFSF9,
LILRB4, GLI3, IL12B, SMARCD3, ZMIZ1, SMARCA2, ACTL6B, ARID2, SHH, IL23A, IL4I1, BCL6, ARID1A, FOXO3, BRD7

Gene set: positive regulation of T cell differentiation
Any process that activates or increases the frequency, rate or extent of T cell differentiation. (Gene Ontology, GO_0045582)
Link: http://amigo.geneontology.org/amigo/term/GO_0045582
